# chronic fatigue syndrome

Organism: Rattus norvegicus
Source: Rat Genome Database disease ontology annotations
Evidence codes: ISO sequence orthology

A syndrome that involves prolonged and severe tiredness or weariness that is unrelated to exertion, is not relieved by rest and for a minimum of six months and is not directly caused by other conditions.

Genes annotated directly (14):
- Ren (renin): ISO PMID:21906029
- Cxcl9 (C-X-C motif chemokine ligand 9): ISO PMID:26615570
- Ccl24 (C-C motif chemokine ligand 24): ISO PMID:26615570
- Serpinf1 (serpin family F member 1): ISO PMID:16321154
- RT1-Ba (RT1 class II, locus Ba): ISO PMID:16049290 | susceptibility, ISO PMID:16049290
- Il16 (interleukin 16): ISO PMID:26615570
- Ctla4 (cytotoxic T-lymphocyte-associated protein 4): ISO from ClinVar PMID:25741868
- Vegfa (vascular endothelial growth factor A): ISO PMID:26615570
- Trpc6 (transient receptor potential cation channel, subfamily C, member 6): ISO PMID:27834303
- Cd28 (Cd28 molecule): ISO PMID:18801465
- Prf1 (perforin 1): ISO PMID:21619669
- Slc6a4 (solute carrier family 6 member 4): ISO PMID:14592408; ISO PMID:15570154 | severity, ISO PMID:26473596
- Cx3cl1 (C-X3-C motif chemokine ligand 1): ISO PMID:26615570
- Disc1 (DISC1 scaffold protein): susceptibility, ISO PMID:20227423

Identifier: DOID:8544
Synonyms: CFS; chronic fatigue and immune dysfunction syndrome; Chronic Fatigue Disorder; chronic fatigue disorders; Chronic Fatigue Fibromyalgia Syndrome; chronic fatigue-fibromyalgia syndromes
Parent terms: is a muscular disease; is a syndrome; is a neuromuscular disease; is a encephalomyelitis; is a viral infectious disease
